Organism: Gallus gallus
Source: miEAA, miRBase Chromosomes mature

microRNAs (2):
gga-miR-7478-3p gga-miR-7478-5p

microRNA set: AADN04007859.1
